Disease: dilated cardiomyopathy 2D
Species: Xenopus laevis
Database: Alliance of Genome Resources disease annotations
Description: A dilated cardiomyopathy that is characterized by neonatal onset of severe cardiomyopathy, with rapid progression to cardiac decompensation and death unless the patient undergoes heart transplantation and that has material basis in homozygous or compound heterozygous mutation in the RPL3L gene on chromosome 16p13.
Identifier: DOID:0081160
Synonyms: CMD2D
Parent terms: is a autosomal recessive disease; is a dilated cardiomyopathy
Evidence codes: IEA electronic annotation

Associated genes (2):
- rpl3l.L (ribosomal protein L3 like L homeolog): implicated via orthology, IEA based on RPL3L (Hsa)
- rpl3l.S (ribosomal protein L3 like S homeolog): implicated via orthology, IEA based on RPL3L (Hsa)
